Organism: Homo sapiens
Source: Enrichr library Enrichr Users Contributed Lists 2020
Set type: gene lists contributed by users
Resource: https://maayanlab.cloud/Enrichr

Genes (661):
ABCC1, ABCG2, ACE, ACKR2, ADA, ADAM33, ADCYAP1, ADGRE2, ADGRE5, ADIPOQ, ADRA1B, AHR, AIM2, AIRE, AKR1B10, AKR1B15, AKR1C1, AKR1C2, AKR1C3, AKR1C4, AKT1, AKT3, ALOX12B, AMOT, ANG,
ANGPT1, ANGPT2, ANP32B, ANXA1, AOC3, AP1S3, AP5B1, APLN, APOB, APOE, APP, AQP3, AQP9, AREG, ARG1, ASIP, ATG16L1, ATP6AP1, AURKA, B3GAT1, BANF1, BANK1, BCAP31, BCL6, BDNF,
BST2, BTNL2, C3, CADM2, CALB1, CALM1, CALML3, CALML5, CAMP, CARD11, CARD14, CARMIL2, CASR, CAST, CCHCR1, CCL1, CCL17, CCL18, CCL2, CCL20, CCL21, CCL22, CCL27, CCL28, CCL3,
CCL3L1, CCL3L3, CCL4, CCL4L1, CCL4L2, CCL5, CCL7, CCNA2, CCND1, CCNE1, CCNE2, CCR10, CCR2, CCR4, CCR5, CCR6, CCR7, CCR9, CD109, CD14, CD207, CD226, CD24, CD27, CD28,
CD40LG, CD44, CD48, CD7, CD84, CD86, CD8A, CD93, CDC25B, CDKAL1, CDSN, CEACAM1, CEACAM5, CEACAM6, CEACAM7, CFLAR, CHI3L1, CISH, CLDN1, CLEC16A, CLU, CMKLR1, COG6, COMP, COMT,
CORT, CRABP2, CRH, CRP, CSF3, CSH1, CSH2, CSHL1, CSMD1, CTLA4, CTNNB1, CTSG, CTSK, CTSL, CTSS, CTSV, CX3CR1, CXCL1, CXCL10, CXCL11, CXCL12, CXCL16, CXCL17, CXCL2, CXCL3,
CXCL5, CXCL6, CXCL9, CXCR1, CXCR3, CXCR6, CYLD, CYP1A1, CYP1A2, CYP1B1, CYP24A1, CYP27A1, CYP27B1, CYP2C18, CYP2C19, CYP2C9, CYP2D6, CYP2D7, CYP2E1, DEFB4A, DEFB4B, DGCR8, DHFR, DHFR2, DHODH,
DMXL2, DPP4, DST, DUSP1, DUSP12, DUT, ECM1, EDIL3, EDN1, EGF, EGFR, EGR1, EHF, EIF4EBP1, ELOVL6, EMP1, ENG, ENTPD1, EPOR, ESR1, EZH2, FADS2, FAM20B, FAS, FASLG,
FBXL19, FCER2, FCGR3A, FCGR3B, FERMT1, FFAR2, FGD5, FGF10, FGF13, FGF2, FGF23, FGF7, FGFR2, FLT3, FOSL1, FOXA1, FOXC1, FOXM1, FOXO1, FOXO3, FOXP3, FTO, FUT2, FUT2BP, FYN,
FZD8, GALR3, GAPDH, GATA3, GCG, GDF11, GGH, GH1, GH2, GLP1R, GON4L, GPNMB, GRAMD1A, GRB10, GRHL2, GRHL3, GRIN1, GSTA1, GSTA2, GSTA3, GSTA5, GSTK1, GZMA, HGF, HHEX,
HLA-DQA1, HLA-DQA2, HLA-DQB1, HLA-DQB2, HLA-DRB1, HLA-DRB3, HLA-DRB4, HLA-DRB5, HMGB1, HMGCR, HMOX1, HNRNPA1, HNRNPA1L2, HNRNPA1L3, HOXA5, HP, HPR, HRH4, HSPA1A, HSPD1, HTR1A, HTR2A, ICAM1, IFI27, IFI27L1,
IFI27L2, IFIH1, IFNAR1, IFNG, IFNGR2, IFNL1, IFNL2, IFNL3, IFNLR1, IGF2, IGFBP4, IGFLR1, IL10, IL12A, IL12B, IL12RB1, IL12RB2, IL13, IL15, IL17A, IL17C, IL17F, IL17RD, IL19, IL1A,
IL1B, IL1RN, IL2, IL20, IL20RA, IL20RB, IL21, IL23R, IL24, IL25, IL2RA, IL3, IL31, IL33, IL33R, IL36A, IL36G, IL36R, IL3RA, IL4, IL6, IL7, INSR, IRAK1, IRF1,
IRF2, IRF4, IRF5, ISG15, ITGA6, ITGAX, IVL, JAK1, JAK2, JAK3, JAZF1, JUNB, KHDRBS3, KIR2DL1, KIR2DL2, KIR2DL3, KIR2DL4, KIR2DL5A, KIR2DL5B, KIR2DP1, KIR2DS1, KIR2DS2, KIR2DS3, KIR2DS4, KIR2DS5,
KIR3DL1, KIR3DL2, KIR3DL3, KIR3DP1, KIR3DS1, KLF4, KLF6, KLK10, KLK11, KLK5, KLK7, KLK8, KLRD1, KPNA2, KRT1, KRT10, KRT17, KYNU, LAMP3, LANCL1, LCE3A, LCE3B, LCE3C, LCE3D, LCE3E,
LCN2, LEP, LEPR, LGALS7, LGALS7B, LIF, LILRA1, LILRA2, LILRA3, LILRA4, LILRA6, LILRB1, LILRB2, LILRB5, LITAF, LMO4, LMTK1, LNPEP, LRP5, LRP6, LTA, LTB4R, LYN, LYNX1, LYNX1-SLURP2,
LYZ, MALT1, MAP3K7, MAPK13, MAPK3, MASP2, MBL2, MCAM, MCHR1, MEF2A, METRNL, MFAP1, MGAT5, MGST2, MIF, MIR217, MMP12, MOG, MPO, MRPL28, MS4A1, MSMO1, MTHFR, MUC16, MXRA7,
NAT1, NAT2, NAT9, NCAM1, NCOA5, NES, NF1, NFATC1, NFKB1, NFKBIA, NFKBIL1, NFKBIZ, NGF, NGFR, NLRP1, NLRP3, NOD2, NOS1, NOS2, NOS3, NPSR1, NPY, NR1I2, NR3C1, NR4A2,
NRIP1, NRK, OAS2, OCLN, ORAI1, ORAI3, OSM, OSMR, PADI4, PARP1, PCSK9, PDCD1, PDE4B, PDE4D, PDE7A, PDPN, PECAM1, PENK, PF4, PF4V1, PGF, PGLYRP1, PIK3CA, PIK3R1, PLA2G4D,
PLD2, PML, PMP22, PNISR, PNP, POMC, POMP, PON1, POSTN, PPARA, PPARD, PPARG, PPIG, PPP3R1, PRDX2, PRELP, PRKCB, PRKCQ, PRKRA, PRL, PRLR, PSAP, PSG1, PSG3, PSG4,
PSG6, PSG7, PSG8, PSG9, PSMA6, PSORS1C2, PTGER2, PTGER4, PTGS1, PTGS2, PTH, PTPN1, PTPN14, PTPN22, PTPRC, PTTG1, PTTG2, PTTG3P, PTX3, QKI, RAB31, RAC1, RBMS1, RBP1, REG3A,
REG3G, REL, REN, RGS5, RIPK1, RNASE1, RNF114, RNF125, RNF144B, ROCK2, RORC, RPS6, RPTOR, RUNX1, RUNX3, RXRA, RXRB, S100A1, S100A2, S100A4, S100A7, S100A7A, S100A7P3, S100A8, S100A9,
S100B, SATB2, SCAP, SERPINB3, SERPINB4, SFMBT1, SFRP4, SHBG, SIRT1, SIRT6, SLC12A8, SLC22A1, SLC22A4, SLC22A5, SLC25A4, SLC2A1, SLCO1B1, SLCO1B3, SLCO1B7, SLURP1, SLURP2, SMPD3, SOAT1, SOCS1, SOCS2,
SOCS3, SON, SP3, SPATA18, SPATS2L, SPHK1, SPHK2, SPINK7, SPP2, SPR, SRSF1, SSTR4, ST6GAL1, STAB1, STARD4, STAT1, STAT2, STAT3, STAT4, STAT6, STIM1, STIP1, STK40, SULF2, SUV39H1,
SYK, SYNE2, TACC2, TAP1, TAP2, TAS2R13, TCAIM, TCF19, TCHHL1, TFAP2A, TGM4, THSD7A, THY1, TIGIT, TIMP3, TLR1, TLR2, TLR3, TLR4, TLR5, TMC6, TMPRSS3, TNF, TNFAIP3, TNFRSF1A,
TNFRSF9, TNFSF15, TPM1, TPM2, TRAF3IP2, TRAF6, TRGV1, TRGV2, TRGV3, TRGV4, TRGV5, TRGV8, TRIB3, TRPC1, TRPC4, TRPC6, TRPV6, TYK2, UBE2N, UBE2NL, ULK2, UPK1A, USP15, VASH2, VCAM1,
VEGFA, VIP, VWF, WNT5A, YY1AP1, ZAP70, ZFYVE16, ZNF143, ZNF148, ZNF683, ZNF750

Gene list: Psoriasis Gene List
